Organism: Mus musculus
Source: CellMarker 2.0
Tissue: Bone marrow
Condition: Undefined

Marker genes (3):
- Entpd1 (ectonucleoside triphosphate diphosphohydrolase 1): experiment (PMID 31836669)
- Foxp3 (forkhead box P3): experiment (PMID 31836669)
- Pdcd1 (programmed cell death 1): reported as PD-1; experiment (PMID 31836669)

Cell type: CD4+ T cell, Bone marrow, Undefined
Cell Ontology: CL:0000624
Papers: GCN9 drives macrophage and MDSC function and immunosuppression in the tumor microenvironment. Science immunology 2019 (PMID 31836669)
